# SNHG16

Organism: Homo sapiens
Source: miEAA, NPInter precursor

microRNAs (5):
- hsa-mir-107
- hsa-mir-196a-2
- hsa-mir-216b
- hsa-mir-411
- hsa-mir-98
